Transcription factor: JUN (Jun proto-oncogene, AP-1 transcription factor subunit)
Species: Homo sapiens
Database: ChEA3 tissue library, prostate
Content: genes co-expressed with the factor in samples of this tissue

Co-expressed genes (300):
FOS, BTG2, JUNB, ATF3, DUSP1, EGR1, SOCS3, CRY2, NR4A1, CSRNP1, ZFP36, FOSB, GADD45B, KLF4, JUND, KLF2, HIC1, RHOB, PER1, MEF2D, EGR2, SVIL, ITPRIP, DENND2B, CX3CL1,
CYTH1, STAT6, TEP1, MYO15B, CSRP1, PLEKHM1P1, COL27A1, CREBBP, TAGLN, RASD1, FOSL2, PPP1R12B, CGNL1, FRMD4A, ADAMTS4, CACNA1C, CCN1, TMEM63A, IRAG1, PML, ITIH5, NFASC, PARVA, TACC2, ACACB,
KANK1, SOX13, COL16A1, ARHGEF17, PPP1R13B, ITPKB, THSD4, SLC27A1, PLEKHO2, PHLDB3, PRDM11, DNHD1, PPP1R15A, VSTM4, BOC, RGS12, LARGE1, SLC22A20P, PCSK7, ZSCAN18, EZH1, BHLHE40, EGR3, MRNIP, KCND3,
FBXO32, CRISPLD2, PKD1P6, ZFP36L1, TNS1, CIITA, CUX2, SORBS1, SLC12A4, PLPP3, GARRE1, DCHS1, SNX33, MAML2, LDB3, LRP1, MIDEAS, AUTS2, ACCS, WNT5B, FGFR1, SELE, PLEKHG2, PBX1, MYO1F,
RBPMS, VPS13D, DEPP1, EVA1C, ZNF423, RGMA, IL4R, CD93, TPCN2, GTF2IRD2B, LCAT, SYTL4, FBXW4, KSR1, C11orf96, SH3PXD2A, KIAA1217, KMT2D, PODN, TRANK1, ZFP36L2, MACF1, TTLL3, VANGL2, GTPBP1,
FES, NR4A2, NLRP1, PIGL, MAN1C1, STARD9, C2CD3, CACNA1H, PDZRN3, ZBTB4, RILPL2, EXD3, KATNIP, GAB2, SHROOM4, TNS2, ARID5A, PTGIS, C1S, TEAD3, IQCN, C15orf40, EFCAB12, SEC31B, MAN2C1,
SYT7, SETBP1, SHC2, ADGRA2, SEMA4C, GTF2IRD2, BICDL2, AKNA, AHNAK, NEIL1, ZHX2, COL14A1, RAPGEF3, DACT1, PYGM, MYH11, CRACR2A, INSYN1, INSR, SDK2, MLLT6, AXIN2, SRF, RP11-192H23.4, SLC2A3,
AKAP13, PER2, WHAMM, PIEZO2, TMEM106A, BCAS1, SPEG, TRAPPC12, BCL2, ATG16L2, TSHZ3, CDHR5, NLRC3, PKD1, ADRB1, SMG6, TPM1, ANKS3, CNN1, HECTD4, DMWD, SLC8B1, LTBP4, ACAP1, LENG8,
MCF2L, ARHGEF40, RERE, XYLT1, ZNF532, LUC7L, FBLN1, DAPK2, ADCY5, MTMR3, FOXF1, EBF4, KLF6, CSAD, GALNT17, POU6F1, NLRC5, CYP3A5, EMILIN1, NATD1, MYOCD, PHF21A, TRIM56, WNK4, LTBP3,
PLIN5, SHANK2, ECHDC2, ICOSLG, HIF3A, RIN3, CEBPD, KHNYN, UBAP1L, PARM1, MPPED2, ITGAX, CLEC16A, C2, CHD2, TRIB1, PHLDB1, SMPD3, WDFY4, ZNF516, IER2, MAP1A, SRRM2, MAPK8IP3, HSPB8,
GSDMB, RREB1, FAIM2, NCKAP5L, SUSD6, MYLK, GLB1L3, ZBTB16, ALDH2, GPRASP1, SYNE1, TSSC2, BCL2L2, NFKBID, ALDH1A2, TNRC18, PLIN4, LA16C-431H6.6, FGFR2, KLC1, PALLD, WFDC1, JPH4, NOTCH2, ELN,
ITGA7, SNRNP70, MNT, COL4A2, SIK3, PLEKHM1, NIBAN1, METTL21A, SATB1, ZNF331, PEAK1, AOPEP, C5AR1, IRF1, RNF213, SGSM2, CLMN, KIF13B, DMPK, H6PD, NOTCH4, HIVEP3, DIP2C, CRTC3, SZT2
